GO term: positive regulation of defense response
Species: Canis lupus familiaris
Database: Gene Ontology annotations
Description: Any process that activates or increases the frequency, rate or extent of a defense response.
Identifier: GO:0031349
Synonyms: up regulation of defense response; up-regulation of defense response; upregulation of defense response
Parent terms: is a regulation of defense response; is a positive regulation of response to stimulus
Regulates: positively regulates defense response
Child terms with annotated genes: positive regulation of antimicrobial humoral response (3); positive regulation of innate immune response (169); positive regulation of inflammatory response (70); positive regulation of defense response to bacterium (7); positive regulation of xenophagy (3); positive regulation of behavioral fear response (2)
Aspect: biological process
Evidence codes: IEA electronic annotation

Genes annotated directly (1):
- NFKBIZ (NFKB inhibitor zeta): involved in, IEA

Further genes annotated to more specific terms (231):
A0A8I3MKX3, A0A8I3PNS2, A0A8I3PXC6, ABCC1, ACOD1, ADCY7, AGT, AKIRIN2, ALPK1, ANKRD17, AP3B1, BCL10, BTK, CADM1, CARD8, CASP3, CCN4, CCR1, CCR2, CCR7, CD14, CD160, CD226, CD36, CD47,
CEBPB, CFP, CGAS, CHUK, CLOCK, CLPB, CPT1A, CRTAM, DEFB114, DHX33, DHX35, DHX58, DRD2, DUOX1, ECSIT, EGFR, EMILIN1, EMILIN2, EREG, F2RL1, FADD, FFAR2, FPR2, GBP1, GNA14,
GPR4, GPSM3, GRP, GSDMD, HAVCR2, HERC5, HMGB1, HMGB2, HSP90AA1, IFI35, IFIH1, IFNG, IKBKE, IL12A, IL12B, IL13, IL16, IL17F, IL17RA, IL18, IL1B, IL21, IL33, IL6, INAVA,
IPO5, IRAK1, IRAK2, IRF3, KARS1, KAT2A, KLK7, KLRD1, KLRK1, LACC1, LAMP1, LATS1, LATS2, LBP, LOC100683252, LOC119866326, LRCH4, LRRC19, LRSAM1, LRTM1, LTF, LY96, MAP3K8, MAPK1, MAPK13,
MAPKAPK2, MAPKAPK3, MARCHF5, MARK4, MAVS, MFHAS1, MIF, MMP8, MMRN2, MNDA, MSR1, MYD88, MYO1F, NAGK, NAPEPLD, NCR3, NECTIN2, NEK7, NFKBIA, NLRC5, NLRP1, NLRP10, NLRP6, NOD1, NOD2,
NR1H4, NUPR1, OAS1, OAS3, OPTN, OR6A2, OSM, PARP9, PDCD4, PHB1, PIK3AP1, PIKFYVE, PLA2G3, PLCG2, PLSCR1, POLR3B, POLR3C, POLR3D, POLR3F, PPP2CA, PRKCE, PRKD1, PSPC1, PTPN22, PUM2,
PVR, PYCARD, RAB11FIP2, RALB, RASGRP1, RASGRP4, RBM14, RELA, RIOK3, RIPK1, RIPK2, RNF135, RNF144A, RNF31, RNF39, RPS6KA3, RSAD2, RTN4, S100A14, SERPINE1, SETD4, SIN3A, SLC46A2, SNCA, SNX4,
SPI1, STAT3, SYK, TAB1, TAFA3, TBK1, TGFB1, TICAM1, TICAM2, TIFA, TIFAB, TIRAP, TLR1, TLR2, TLR3, TLR4, TLR5, TLR7, TLR8, TLR9, TNF, TNFRSF11A, TNIP2, TOMM70, TRAF2,
TRAF3IP3, TREM2, TRIL, TRIM10, TRIM25, TRIM3, TRIM41, TRIM56, TRIM6, TRIM62, TRPV4, TSLP, TTC1, TXK, UBE2K, UNC93B1, USP15, USP50, WDFY1, WNT5A, XRCC5, XRCC6, ZBP1, ZCCHC3, ZDHHC3,
ZDHHC4, ZDHHC5, ZDHHC9, ZNFX1, ZNRF1, ZP3
